Transcription factor: THAP1 (THAP domain containing 1)
Species: Homo sapiens
Database: ChEA3, ARCHS4 co-expression library
Content: the 300 genes whose expression follows the factor's most closely across public RNA-seq samples

Co-expressed genes (300):
ARL4C, HMGB1P42, CRELD1, APOBEC3D, GART, PSMA6, ABRACL, SRP19, PSMA3, TXNDC9, OSTC, EEF1E1, ZC3H7B, PSMA2, UBE2N, SUMO1, TIAM2, CDC42BPB, MINK1, SDHD, ATP6V1G1, BET1, TAF9, MRPL47, DNM2,
MRPS18C, PSMA5, LSM12, TAOK2, PSMA4, DCAF13, DPH3, IGIP, SYMPK, RAN, RSL24D1, SRP9, INPPL1, ATN1, ABT1, UBE2V2, COA6, PAK1IP1, MPRIP, TIMM17A, SRRM2, PRRC2A, EIF4E, MRPL13, TMEM259,
TBC1D9B, BTBD2, PRDX3, SFR1, INTS1, TNRC18, PRKCSH, CYCS, TOMM5, TXNDC17, ASF1A, PSMD14, PLXNB2, NOP10, PRRC2B, CHMP5, EPN1, COX7A2L, MRPL22, TOMM22, SPCS2, TBPL1, SBF1, SKP1, C1D,
SF3B6, MRPL50, IL36G, MMADHC, CIC, PSMA1, ILF2, NDUFV2, RNF34, TRIAP1, PSMB5, LENG8, IER3IP1, ARHGAP35, LSM3, AKT1, CDC123, SNRPG, MAPK8IP3, SDHAF3, EIF1B, NUCB1, ZSWIM8, OSER1, KDM5C,
UPF1, TRMT10C, BAG6, SLIRP, RAMAC, CHD3, HNRNPUL1, MORF4L1, NFE2L1, DNAJC5, DAB2IP, EIF2S1, CDK7, TMEM126A, NIP7, MAD2L1, MEGF8, SNRNP70, SELENOT, PSMB1, GTF3C6, CLSTN1, TNFAIP6, H2AZ1, SSBP1,
GANAB, RPP30, ZNF622, SCRIB, LYSET, SUMO2, ACADVL, ATP5PB, TMX1, KMO, ANAPC13, ZNF512B, SGSM2, AK6, CCT8, ATXN7L3, MRPL44, PPP1R12C, GLRX3, VBP1, MRPL39, TXNL1, PDCL3, RPS3AP44, SEC61B,
BLTP2, ACIN1, RPL26L1, EXOSC3, TEX30, MGAT4B, DPM1, EIF3M, NUP37, NDUFA6, SREBF2, ZMIZ2, PRKACA, NCOR2, GRINA, COPS8, MPHOSPH6, NDST1, SS18L2, NAE1, POMP, GNB1, ZCCHC10, ATP1A1, NEURL4,
PCNX3, ANAPC2, SPTAN1, RPF2, NOP16, SLC38A10, CCRL2, GNB2, MLLT1, MAGOHB, DNAJA1, CNIH1, NGLY1, LSM5, PTPA, SUB1, PRR12, ANKRD52, HPF1, HSP90B3P, NACC1, LSM1, CNBP, TSC2, GTF2A2,
HMGB1, COMMD10, DRG1, STRN4, KIF1C, APP, CD81, MTA1, PSMD11, MOB4, DPY30, VRK1, CNOT12, PFKL, RAI1, SNRPE, TFB2M, HMGB1P9, INF2, CSNK1D, EXOSC8, ARHGEF11, RBM18, COMMD8, LSM10,
CAPNS1, SUPT6H, SELENOF, SNRPC, ATP6V0E1, HNRNPUL2-BSCL2, PKD1, SARNP, ARF3, SNRPF, NDUFB8, ERF, GSKIP, DAD1, AP2A1, SAP18, CDC26, ERGIC1, SEC16A, ABR, POLR3G, BZW1, PLCG1, SCAF1, TMEM14B,
SERPINB2, SH3GLB2, CEP170B, ZCCHC17, DVL1, MRPL15, BRIX1, MRPS10, SNRPB2, SSB, PPP1R9B, HSPE1-MOB4, ELOC, TXN, ACAP3, VPS29, PAIP2, UBA1, GTF2I, U2AF2, TMEM167A, MTCL2, TNFAIP8, HIGD1A, DNAJA2,
PPIL1, EXOSC7, MAP7D1, LZTS2, PIP5K1C, RBX1, TFAM, NSL1, ISG20, CD48, KMT2D, GTF2F2, SKI, SYNGAP1, JAGN1, BID, H6PD, LTBP3, CKS1B, CAPZA2, ARHGEF17, TRAF7, GGCT, PIEZO1, ATP6V0B
